# mitral valve development

Organism: Sus scrofa
Source: Gene Ontology annotations
Aspect: biological process
Evidence codes: IEA electronic annotation

The progression of the mitral valve over time, from its formation to the mature structure.

Genes annotated directly (1):
- GJA5 (gap junction protein alpha 5): involved in, IEA

Further genes annotated to more specific terms (7):
ADAMTS19, ZFPM1, NOTCH1, TWIST1, DCHS1, SMAD6, SOX4

Identifier: GO:0003174
Parent terms: is a atrioventricular valve development
Child terms with annotated genes: mitral valve morphogenesis (7)
